GO term: response to selenium ion
Species: Macaca mulatta
Database: Gene Ontology annotations
Description: Any process that results in a change in state or activity of a cell or an organism (in terms of movement, secretion, enzyme production, gene expression, etc.) as a result of a stimulus from selenium ion.
Identifier: GO:0010269
Parent terms: is a response to chemical
Aspect: biological process
Evidence codes: IBA biological aspect of ancestor; IEA electronic annotation

Genes annotated directly (1):
- GPX1 (glutathione peroxidase 1): involved in, IBA; IEA
